Gene list: Signal Transduction
Species: Homo sapiens
Database: Harmonizome dataset Reactome Pathways 2024
Description: The cellular process in which a signal is conveyed to trigger a change in the activity or state of a cell. Signal transduction begins with reception of a signal (e.g. a ligand binding to a receptor or receptor activation by a stimulus such as light), or for signal transduction in the absence of ligand, signal-withdrawal or the activity of a constitutively active receptor. Signal transduction ends with regulation of a downstream cellular process, e.g. regulation of transcription or regulation of a metabolic process. Signal transduction covers signaling from receptors located on the surface of the cell and signaling via molecules located within the cell. For signaling between cells, signal transduction is restricted to events at and within the receiving cell. (Gene Ontology, GO_0007165)
Link: https://reactome.org/PathwayBrowser/#/R-HSA-162582
Set type: pathway
Association: protein-pathway associations from curated pathways
Measurement: association by literature curation

Genes (2561):
AAAS, AAMP, AATF, ABCA1, ABCD3, ABCG1, ABCG5, ABCG8, ABHD12, ABHD17A, ABHD17B, ABHD17C, ABHD6, ABI1, ABI2, ABL1, ABL2, ABR, ACBD5, ACKR1, ACKR2, ACKR3, ACKR4, ACTA2, ACTB,
ACTC1, ACTG1, ACTN1, ACTN2, ACTR2, ACTR3, ACVR1B, ACVR1C, ACVR2A, ACVR2B, ACVRL1, ADAM10, ADAM12, ADAM17, ADAP1, ADCY1, ADCY10, ADCY2, ADCY3, ADCY4, ADCY5, ADCY6, ADCY7, ADCY8, ADCY9,
ADCYAP1, ADCYAP1R1, ADD3, ADGRE1, ADGRE2, ADGRE3, ADGRE5, ADH1A, ADH1C, ADH4, ADM, ADM2, ADORA1, ADORA2A, ADORA2B, ADORA3, ADRA1A, ADRA1B, ADRA1D, ADRA2A, ADRA2B, ADRA2C, ADRB1, ADRB2, ADRB3,
ADRM1, AGO1, AGO2, AGO3, AGO4, AGT, AGTR1, AGTR2, AHCTF1, AHCYL1, AKAP12, AKAP13, AKR1C3, AKT1, AKT1S1, AKT2, AKT3, ALDH1A1, ALDH1A2, ALDH1A3, ALDH3A2, ALDH8A1, ALK, ALKAL1, ALKAL2,
ALS2, AMER1, AMH, AMHR2, AMIGO2, AMOT, AMOTL1, AMOTL2, ANGPT1, ANGPTL3, ANKFY1, ANKLE2, ANKRD26, ANLN, ANOS1, ANXA1, AP2A1, AP2A2, AP2B1, AP2M1, AP2S1, APBB1IP, APC, APH1A, APH1B,
APLN, APLNR, APOC1, APOC2, APOC4, APOD, APOE, APP, AR, ARAF, ARAP1, ARAP2, ARAP3, ARC, AREG, ARF6, ARFGAP2, ARFGAP3, ARHGAP1, ARHGAP10, ARHGAP11A, ARHGAP11B, ARHGAP12, ARHGAP15, ARHGAP17,
ARHGAP18, ARHGAP19, ARHGAP20, ARHGAP21, ARHGAP22, ARHGAP23, ARHGAP24, ARHGAP25, ARHGAP26, ARHGAP27, ARHGAP28, ARHGAP29, ARHGAP30, ARHGAP31, ARHGAP32, ARHGAP33, ARHGAP35, ARHGAP39, ARHGAP4, ARHGAP40, ARHGAP42, ARHGAP44, ARHGAP45, ARHGAP5, ARHGAP6,
ARHGAP8, ARHGAP9, ARHGDIA, ARHGDIB, ARHGDIG, ARHGEF1, ARHGEF10, ARHGEF10L, ARHGEF11, ARHGEF12, ARHGEF15, ARHGEF16, ARHGEF17, ARHGEF18, ARHGEF19, ARHGEF2, ARHGEF25, ARHGEF26, ARHGEF28, ARHGEF3, ARHGEF33, ARHGEF35, ARHGEF37, ARHGEF38, ARHGEF39,
ARHGEF4, ARHGEF40, ARHGEF5, ARHGEF6, ARHGEF7, ARHGEF9, ARL13B, ARL2, ARL4C, ARMCX3, ARPC1A, ARPC1B, ARPC2, ARPC3, ARPC4, ARPC5, ARRB1, ARRB2, ARTN, ASCL1, ASH2L, ATF1, ATF2, ATN1, ATP1B4,
ATP2A1, ATP2A2, ATP2A3, ATP6AP1, ATP6V0A1, ATP6V0A2, ATP6V0A4, ATP6V0B, ATP6V0C, ATP6V0D2, ATP6V0E1, ATP6V0E2, ATP6V1A, ATP6V1B1, ATP6V1B2, ATP6V1C1, ATP6V1C2, ATP6V1D, ATP6V1E1, ATP6V1E2, ATP6V1F, ATP6V1G1, ATP6V1G2, ATP6V1G3, ATP6V1H,
AURKB, AVP, AVPR1A, AVPR1B, AVPR2, AXIN1, AXIN2, AXL, B4GALT1, B9D2, BAD, BAG4, BAIAP2, BAIAP2L1, BAIAP2L2, BAMBI, BASP1, BAX, BCAP31, BCAR1, BCL2, BCL2L1, BCL2L11, BCL9, BCL9L,
BCR, BDKRB1, BDKRB2, BDNF, BEX3, BIRC2, BIRC3, BIRC5, BLTP3B, BMI1, BMP10, BMP2, BMPR1A, BMPR1B, BMPR2, BOC, BRAF, BRAP, BRK1, BRS3, BTC, BTK, BTRC, BUB1, BUB1B,
BUB3, C1QBP, C3, C3AR1, C5, C5AR1, C5AR2, CAB39, CAB39L, CALCA, CALCB, CALCR, CALCRL, CALM1, CAMK2A, CAMK2B, CAMK2D, CAMK2G, CAMK4, CAMKK1, CAMKK2, CAPZB, CARM1, CASP10, CASP2,
CASP3, CASP8, CASP9, CASR, CAV1, CAV2, CAVIN1, CBFB, CBL, CBX2, CBX4, CBX6, CBX8, CBY1, CCDC187, CCDC88A, CCDC88C, CCK, CCKAR, CCKBR, CCL1, CCL11, CCL13, CCL16, CCL17,
CCL19, CCL2, CCL20, CCL21, CCL22, CCL23, CCL25, CCL27, CCL28, CCL3, CCL3L1, CCL4, CCL4L1, CCL5, CCL7, CCNC, CCND1, CCND3, CCNE1, CCNK, CCNT1, CCNT2, CCP110, CCR1, CCR10,
CCR2, CCR3, CCR4, CCR5, CCR6, CCR7, CCR8, CCR9, CCRL2, CCT2, CCT6A, CCT7, CD19, CD274, CD28, CD55, CD80, CD86, CDC14A, CDC14B, CDC20, CDC25C, CDC37, CDC42, CDC42BPA,
CDC42BPB, CDC42EP1, CDC42EP2, CDC42EP3, CDC42EP4, CDC42EP5, CDC42SE2, CDC73, CDCA8, CDH1, CDH5, CDK1, CDK2, CDK4, CDK5, CDK5R1, CDK5R2, CDK8, CDK9, CDKN1A, CDKN1B, CDKN2B, CDON, CENPA, CENPC,
CENPE, CENPF, CENPH, CENPI, CENPK, CENPL, CENPM, CENPN, CENPO, CENPP, CENPQ, CENPS-CORT, CENPT, CENPU, CEP97, CER1, CETP, CFL1, CFLAR, CFTR, CGA, CGN, CHD1, CHD3, CHD4,
CHD8, CHEK1, CHN1, CHN2, CHRDL1, CHRM1, CHRM2, CHRM3, CHRM4, CHRM5, CHUK, CILP, CIT, CITED1, CKAP4, CKAP5, CKB, CLASP1, CLASP2, CLIP1, CLIP3, CLTA, CLTB, CLTC, CMA1,
CMKLR1, CNKSR1, CNKSR2, CNOT6L, CNR1, CNR2, CNTN1, COL11A1, COL11A2, COL1A1, COL1A2, COL24A1, COL27A1, COL2A1, COL3A1, COL4A1, COL4A2, COL4A3, COL4A4, COL4A5, COL5A1, COL5A2, COL5A3, COL6A1, COL6A2,
COL6A3, COL6A5, COL6A6, COL9A1, COL9A2, COL9A3, COPS2, COPS4, CORT, CPD, CPNE8, CPSF7, CRABP1, CRABP2, CREB1, CREBBP, CRH, CRHBP, CRHR1, CRHR2, CRK, CRKL, CSF2RA, CSF2RB, CSK,
CSN2, CSNK1A1, CSNK1E, CSNK1G2, CSNK2A1, CSNK2A2, CSNK2B, CTBP1, CTBP2, CTNNA1, CTNNB1, CTNNBIP1, CTNND1, CTSD, CTTN, CUL1, CUL3, CUL5, CX3CL1, CX3CR1, CXCL1, CXCL10, CXCL11, CXCL12, CXCL13,
CXCL16, CXCL2, CXCL3, CXCL5, CXCL6, CXCL8, CXCL9, CXCR1, CXCR2, CXCR3, CXCR4, CXCR5, CXCR6, CXXC4, CXXC5, CYBA, CYBB, CYFIP1, CYFIP2, CYLD, CYP26A1, CYP26B1, CYP26C1, CYSLTR1, CYSLTR2,
DAAM1, DAB2IP, DACT1, DAGLA, DAGLB, DBN1, DBT, DDRGK1, DDX39B, DDX4, DDX5, DEF6, DEPDC1B, DERL2, DGKA, DGKB, DGKD, DGKE, DGKG, DGKH, DGKI, DGKK, DGKQ, DGKZ, DHH,
DHRS3, DHRS4, DHRS9, DIAPH1, DIAPH2, DIAPH3, DISP2, DKK1, DKK2, DKK4, DLAT, DLC1, DLD, DLG1, DLG2, DLG3, DLG4, DLG5, DLGAP5, DLK1, DLL1, DLL4, DNAJB1, DNAL4, DNER,
DNM1, DNM2, DNM3, DNMBP, DNMT1, DOCK1, DOCK10, DOCK11, DOCK2, DOCK3, DOCK4, DOCK5, DOCK6, DOCK7, DOCK8, DOCK9, DOK1, DRAP1, DRC4, DRD1, DRD2, DRD3, DRD4, DRD5, DSG1,
DSG2, DSN1, DSP, DST, DTX1, DTX2, DTX4, DUSP1, DUSP10, DUSP16, DUSP2, DUSP3, DUSP4, DUSP5, DUSP6, DUSP7, DUSP8, DUSP9, DVL1, DVL2, DVL3, DYNC1H1, DYNC1I1, DYNC1I2, DYNC1LI1,
DYNC1LI2, DYNC2H1, DYNLL1, DYNLL2, DZIP1, E2F1, E2F3, E2F4, E2F5, EBAG9, ECE1, ECE2, ECT2, EDN1, EDN2, EDN3, EDNRA, EDNRB, EED, EEF2K, EEPD1, EFCAB7, EFHD2, EGF, EGFR,
EGR1, EGR2, EGR3, EGR4, EIF4B, EIF4E, EIF4EBP1, EIF4G1, ELF3, ELK1, ELMO1, ELMO2, EMC3, EMD, EP300, EPGN, EPHA2, EPN1, EPO, EPOR, EPS15, EPS15L1, EPSTI1, ERBB2, ERBB3,
ERBB4, ERBIN, ERCC6L, EREG, ERLEC1, ESR1, ESR2, ESRP1, ESRP2, ESYT1, ETV4, EVC, EVC2, EVL, EZH2, F11R, F2, F2R, F2RL1, F2RL2, F2RL3, FABP5, FABP6, FABP7, FADD,
FAF2, FAM135A, FAM13A, FAM13B, FAM169A, FAM91A1, FARP1, FARP2, FAS, FASLG, FASN, FBN1, FBXW7, FCER2, FER, FERMT2, FES, FFAR1, FFAR2, FFAR3, FFAR4, FGA, FGB, FGD1, FGD2,
FGD3, FGD4, FGD5, FGF1, FGF10, FGF16, FGF17, FGF18, FGF19, FGF2, FGF20, FGF22, FGF23, FGF3, FGF4, FGF5, FGF6, FGF7, FGF8, FGF9, FGFBP1, FGFBP2, FGFBP3, FGFR1, FGFR2,
FGFR3, FGFR4, FGFRL1, FGG, FILIP1, FKBP1A, FKBP4, FKBP5, FLNA, FLOT1, FLOT2, FLRT1, FLRT2, FLRT3, FLT1, FLT3, FLT3LG, FLT4, FMNL1, FMNL2, FMNL3, FN1, FNBP1, FNBP1L, FNTA,
FNTB, FOS, FOSB, FOSL1, FOXA1, FOXH1, FOXO1, FOXO3, FOXO4, FOXO6, FPR1, FPR2, FPR3, FRAT1, FRAT2, FRK, FRS2, FRS3, FSHB, FSHR, FST, FSTL1, FSTL3, FURIN, FUZ,
FYN, FZD1, FZD10, FZD2, FZD3, FZD4, FZD5, FZD6, FZD7, FZD8, FZD9, GAB1, GAB2, GABBR1, GABBR2, GABRA1, GABRB1, GABRB2, GABRB3, GABRG2, GABRG3, GABRQ, GAL, GALNT3, GALR1,
GALR2, GALR3, GARRE1, GAS1, GAST, GATA3, GATAD2A, GATAD2B, GCG, GCGR, GDF2, GDNF, GFAP, GFOD1, GFRA1, GFRA2, GFRA3, GFRA4, GGA3, GHRH, GHRHR, GHRL, GHSR, GIP, GIPC1,
GIPR, GIT1, GIT2, GJA1, GLI1, GLI2, GLI3, GLP1R, GLP2R, GMIP, GNA11, GNA12, GNA13, GNA14, GNA15, GNAI1, GNAI2, GNAI3, GNAL, GNAO1, GNAQ, GNAS, GNAT1, GNAT2, GNAT3,
GNAZ, GNB1, GNB2, GNB3, GNB4, GNB5, GNG10, GNG11, GNG12, GNG13, GNG2, GNG3, GNG4, GNG5, GNG7, GNG8, GNGT1, GNGT2, GNRH1, GNRH2, GNRHR, GOLGA3, GOLGA7, GOLGA8R, GOPC,
GPAM, GPBAR1, GPC5, GPER1, GPHA2, GPHB5, GPNMB, GPR132, GPR143, GPR15, GPR150, GPR161, GPR17, GPR176, GPR18, GPR183, GPR20, GPR25, GPR27, GPR31, GPR32, GPR35, GPR37, GPR37L1, GPR39,
GPR4, GPR45, GPR55, GPR65, GPR68, GPR83, GPR84, GPRC6A, GPS1, GPS2, GPSM1, GPSM2, GPSM3, GRAP, GRAP2, GRB10, GRB2, GRB7, GREB1, GREM2, GRIN1, GRIN2B, GRIN2D, GRK2, GRK3,
GRK5, GRK6, GRM1, GRM2, GRM3, GRM4, GRM5, GRM6, GRM7, GRM8, GRP, GRPR, GSK3A, GSK3B, GTF2A1, GTF2A2, GTF2F1, GTF2F2, GZMB, H2AB1, H2AC14, H2AC18, H2AC20, H2AC4, H2AC6,
H2AC7, H2AJ, H2AX, H2AZ2, H2BC1, H2BC11, H2BC12, H2BC12L, H2BC13, H2BC14, H2BC15, H2BC17, H2BC21, H2BC26, H2BC3, H2BC4, H2BC5, H2BC9, H3-3A, H3-4, H3C15, H3C8, H4C1, HBEGF, HCAR1,
HCAR2, HCAR3, HCRT, HCRTR1, HCRTR2, HDAC1, HDAC10, HDAC11, HDAC2, HDAC3, HDAC4, HDAC5, HDAC6, HDAC7, HDAC8, HDAC9, HEBP1, HECW1, HELLS, HES1, HES5, HEY1, HEY2, HEYL, HGF,
HGFAC, HGS, HHAT, HHIP, HIF1A, HINT2, HMOX2, HNRNPA1, HNRNPC, HNRNPF, HNRNPH1, HNRNPM, HPN, HRAS, HRH1, HRH2, HRH3, HRH4, HSBP1, HSP90AA1, HSP90AB1, HSPE1, HTR1A, HTR1B, HTR1D,
HTR1E, HTR1F, HTR2A, HTR2B, HTR2C, HTR4, HTR5A, HTR6, HTR7, IAPP, ICMT, ICOS, ID1, ID2, ID3, ID4, IDE, IER3, IFT122, IFT140, IFT172, IFT52, IFT57, IFT88, IGF1,
IGF1R, IGF2, IGF2BP1, IHH, IKBKB, IKBKE, IKBKG, IKZF1, IL17RD, IL1RAP, IL2, IL2RA, IL2RB, IL2RG, IL3, IL32, IL33, IL33R, IL3RA, IL5, IL5RA, IL6, IL6R, IL6ST, INCENP,
INHA, INHBA, INHBB, INS, INSL3, INSL5, INSR, INTU, IQCE, IQGAP1, IQGAP2, IQGAP3, IRAK1, IRAK4, IRS1, IRS2, IRS4, ITCH, ITGA2, ITGA2B, ITGA3, ITGA5, ITGA8, ITGAV, ITGB1,
ITGB3, ITGB3BP, ITGB5, ITGB6, ITGB8, ITPR1, ITPR2, ITPR3, ITSN1, ITSN2, JAG1, JAG2, JAK1, JAK2, JAK3, JUN, JUNB, JUND, JUP, KALRN, KANK1, KAT2A, KAT2B, KAT5, KBTBD7,
KCTD13, KCTD3, KCTD6, KDM1A, KDM1B, KDM3A, KDM4A, KDM4B, KDM4C, KDR, KEL, KHDRBS1, KHDRBS2, KHDRBS3, KIDINS220, KIF14, KIF18A, KIF2A, KIF2B, KIF2C, KIF3A, KIF5A, KIF5B, KIF7, KISS1,
KISS1R, KIT, KITLG, KL, KLB, KLC1, KLC2, KLC3, KLC4, KLF16, KLHL12, KLK2, KLK3, KMT2D, KNG1, KNL1, KNTC1, KPNA2, KRAS, KREMEN1, KREMEN2, KSR1, KSR2, KTN1, LAMA1,
LAMA2, LAMA3, LAMA4, LAMA5, LAMB1, LAMB2, LAMB3, LAMC1, LAMC2, LAMC3, LAMTOR1, LAMTOR2, LAMTOR3, LAMTOR4, LAMTOR5, LAT, LATS1, LATS2, LBR, LCK, LEF1, LEMD3, LEO1, LEP, LEPR,
LETM1, LFNG, LGR4, LGR5, LGR6, LHB, LHCGR, LIMK1, LIMK2, LIN7B, LINGO1, LMAN1, LMNB1, LPAR1, LPAR2, LPAR3, LPAR4, LPAR5, LPAR6, LRIG1, LRP5, LRP6, LRRC1, LRRC41, LRRC7,
LRRK2, LTB4R, LTB4R2, LTBP1, LTBP2, LTBP3, LTBP4, LTK, LYL1, LYN, LYPLA1, MACO1, MAD1L1, MAD2L1, MADD, MAF1, MAG, MAGED1, MAML1, MAML2, MAML3, MAMLD1, MAP2K1, MAP2K2, MAP2K5,
MAP3K11, MAP3K7, MAPK1, MAPK11, MAPK12, MAPK13, MAPK14, MAPK3, MAPK4, MAPK7, MAPK8, MAPKAP1, MAPKAPK2, MAPKAPK3, MAPKAPK5, MAPRE1, MARK3, MATK, MBD3, MC1R, MC2R, MC3R, MC4R, MC5R, MCAM,
MCF2, MCF2L, MCHR1, MCHR2, MDK, MDM2, MECOM, MED1, MEF2A, MEF2C, MEF2D, MEMO1, MEN1, MET, MFN1, MFN2, MFNG, MGLL, MIB1, MIB2, MIS12, MKNK1, MKRN1, MKS1, MLN,
MLNR, MLST8, MMP10, MMP14, MMP16, MMP2, MMP3, MMP7, MMP9, MOB1A, MOB1B, MOSPD2, MOV10, MPP7, MRAS, MRTFA, MSI2, MST1, MST1R, MTA1, MTA2, MTA3, MTMR1, MTMR4, MTNR1A,
MTNR1B, MTOR, MTR, MTX1, MUC13, MUC20, MXD4, MYB, MYC, MYCN, MYD88, MYF5, MYF6, MYH10, MYH11, MYH14, MYH9, MYL12B, MYL6, MYL9, MYLIP, MYLK, MYO19, MYO6, MYO9A,
MYO9B, MYOD1, MYOG, NAB1, NAB2, NBEA, NCAM1, NCBP1, NCBP2, NCF1, NCF2, NCF4, NCK1, NCK2, NCKAP1, NCKAP1L, NCKIPSD, NCOA1, NCOA2, NCOA3, NCOR1, NCOR2, NCSTN, NDC80, NDE1,
NDEL1, NDUFA5, NDUFS3, NEDD4, NEDD4L, NEDD8, NEFL, NELFB, NET1, NEURL1, NEURL1B, NF1, NF2, NFATC1, NFKB1, NFKBIA, NGEF, NGF, NGFR, NHS, NIPSNAP2, NISCH, NLK, NLN, NMB,
NMBR, NMS, NMU, NMUR1, NMUR2, NOG, NOS3, NOTCH1, NOTCH2, NOTCH2NLA, NOTCH2NLB, NOTCH2NLC, NOTCH3, NOTCH4, NOTUM, NOX1, NOX3, NOXA1, NOXO1, NPB, NPBWR1, NPBWR2, NPFF, NPFFR1, NPFFR2,
NPHP4, NPS, NPSR1, NPW, NPY, NPY1R, NPY2R, NPY4R, NPY5R, NR1H2, NR1H3, NR2E1, NR3C1, NR4A1, NR5A2, NRAS, NRG1, NRG2, NRG3, NRG4, NRIP1, NRP1, NRP2, NRTN, NSFL1C,
NSL1, NSMAF, NTF3, NTF4, NTRK1, NTRK2, NTRK3, NTS, NTSR1, NTSR2, NUDC, NUF2, NUMB, NUP107, NUP133, NUP160, NUP37, NUP43, NUP85, NUP98, OBSCN, OCRL, OFD1, OMG, OPHN1,
OPN1LW, OPN1MW, OPN1SW, OPN3, OPN4, OPN5, OPRD1, OPRK1, OPRL1, OPRM1, OPTN, OS9, OSBPL11, OTUD1, OTUD3, OTUD7B, OTULIN, OXER1, OXGR1, OXT, OXTR, P2RY1, P2RY10, P2RY11, P2RY12,
P2RY13, P2RY14, P2RY2, P2RY4, P2RY6, P4HB, PAFAH1B1, PAG1, PAK1, PAK2, PAK3, PAK4, PAK5, PAK6, PAQR3, PARD3, PARD6A, PARD6B, PARP1, PBX1, PCDH7, PCK1, PCP2, PCSK5, PCSK6,
PDE10A, PDE11A, PDE1A, PDE1B, PDE1C, PDE2A, PDE3A, PDE3B, PDE4A, PDE4B, PDE4C, PDE4D, PDE5A, PDE6A, PDE6B, PDE6D, PDE6G, PDE7A, PDE7B, PDE8A, PDE8B, PDGFA, PDGFB, PDGFC, PDGFD,
PDGFRA, PDGFRB, PDHA1, PDHA2, PDHB, PDHX, PDK1, PDK2, PDK3, PDK4, PDPK1, PDYN, PEA15, PEAK1, PEBP1, PELP1, PENK, PF4, PFN1, PFN2, PGF, PGR, PGRMC2, PHB1, PHC1,
PHC2, PHC3, PHIP, PHLPP1, PHLPP2, PICALM, PIK3AP1, PIK3C3, PIK3CA, PIK3CB, PIK3CD, PIK3CG, PIK3R1, PIK3R2, PIK3R3, PIK3R4, PIK3R5, PIK3R6, PIN1, PIP4K2A, PIP4K2B, PIP4K2C, PIP5K1A, PIP5K1B, PIP5K1C,
PKN1, PKN2, PKN3, PKP4, PLA2G4A, PLAT, PLCB1, PLCB2, PLCB3, PLCB4, PLCG1, PLCG2, PLD1, PLD2, PLEKHG1, PLEKHG2, PLEKHG3, PLEKHG4, PLEKHG4B, PLEKHG5, PLEKHG6, PLG, PLIN1, PLIN3, PLK1,
PLPPR1, PLPPR2, PLPPR3, PLPPR4, PLPPR5, PLTP, PLXNA1, PLXNB1, PLXND1, PMCH, PMEPA1, PMF1, PML, PNOC, POFUT1, POGLUT1, POLR2A, POLR2B, POLR2C, POLR2D, POLR2E, POLR2F, POLR2G, POLR2H, POLR2I,
POLR2J, POLR2K, POLR2L, POMC, PORCN, POTEE, POU2F1, PPARD, PPARG, PPBP, PPID, PPM1A, PPP1CA, PPP1CB, PPP1CC, PPP1R12A, PPP1R12B, PPP1R14A, PPP1R15A, PPP1R1B, PPP2CA, PPP2CB, PPP2R1A, PPP2R1B, PPP2R5A,
PPP2R5B, PPP2R5C, PPP2R5D, PPP2R5E, PPP3CA, PPP3CB, PPP3CC, PPP3R1, PPP5C, PPY, PRAG1, PRC1, PRDM1, PRDM4, PREX1, PREX2, PRICKLE1, PRKAA1, PRKAA2, PRKAB1, PRKAB2, PRKACA, PRKACB, PRKACG, PRKAG1,
PRKAG2, PRKAG3, PRKAR1A, PRKAR1B, PRKAR2A, PRKAR2B, PRKCA, PRKCB, PRKCD, PRKCE, PRKCG, PRKCH, PRKCI, PRKCQ, PRKCZ, PRKG1, PRKG2, PRKX, PRLH, PRLHR, PRMT1, PROK1, PROK2, PROKR1, PROKR2,
PRR5, PSAP, PSEN1, PSEN2, PSENEN, PSMA1, PSMA2, PSMA3, PSMA4, PSMA5, PSMA6, PSMA7, PSMB1, PSMB2, PSMB3, PSMB4, PSMB5, PSMB6, PSMB7, PSMC1, PSMC2, PSMC3, PSMC4, PSMC5, PSMC6,
PSMD1, PSMD11, PSMD12, PSMD13, PSMD14, PSMD2, PSMD3, PSMD6, PSMD7, PSMD8, PSPN, PTAFR, PTBP1, PTCH1, PTCH2, PTCRA, PTEN, PTGDR, PTGDR2, PTGER1, PTGER2, PTGER3, PTGER4, PTGES3, PTGFR,
PTGIR, PTH, PTH1R, PTH2, PTH2R, PTHLH, PTK2, PTK2B, PTK6, PTN, PTPN1, PTPN11, PTPN12, PTPN13, PTPN18, PTPN2, PTPN3, PTPN6, PTPN7, PTPRA, PTPRF, PTPRJ, PTPRK, PTPRO, PTPRS,
PTPRU, PTPRZ1, PXN, PYGO1, PYGO2, PYY, QRFP, QRFPR, RAB4A, RAB4B, RAB6A, RAB7A, RAB9A, RAB9B, RAC1, RAC2, RAC3, RACGAP1, RACK1, RAD21, RAF1, RAG1, RAG2, RALA, RALB,
RALBP1, RALGAPA1, RALGDS, RAMP1, RAMP2, RAMP3, RANBP10, RANBP2, RANBP9, RANGAP1, RAP1A, RAP1B, RAP1GDS1, RAPGEF1, RAPGEF2, RAPGEF3, RAPGEF4, RARA, RARB, RARG, RASA1, RASA2, RASA3, RASA4, RASAL1,
RASAL2, RASAL3, RASGEF1A, RASGRF1, RASGRF2, RASGRP1, RASGRP2, RASGRP3, RASGRP4, RBBP4, RBBP5, RBBP6, RBBP7, RBCK1, RBFOX2, RBL1, RBMX, RBPJ, RBX1, RCC2, RCE1, RCOR1, RDH10, RDH11, RDH13,
RDH14, RDH16, RDH5, RELA, REST, RET, RFNG, RGL1, RGL2, RGL3, RGR, RGS1, RGS10, RGS11, RGS12, RGS13, RGS14, RGS16, RGS17, RGS18, RGS19, RGS2, RGS20, RGS21, RGS22,
RGS3, RGS4, RGS5, RGS6, RGS7, RGS8, RGS9, RGSL1, RHEB, RHO, RHOA, RHOB, RHOBTB1, RHOBTB2, RHOBTB3, RHOC, RHOD, RHOF, RHOG, RHOH, RHOJ, RHOQ, RHOT1, RHOT2, RHOU,
RHOV, RHPN1, RHPN2, RICTOR, RING1, RIPK1, RIPK2, RIT1, RIT2, RLN2, RLN3, RND1, RND2, RND3, RNF111, RNF146, RNF2, RNF20, RNF31, RNF41, RNF43, ROCK1, ROCK2, ROPN1, ROR1,
ROR2, RPGRIP1L, RPS27, RPS27A, RPS6, RPS6KA1, RPS6KA2, RPS6KA3, RPS6KA5, RPS6KB1, RPS6KB2, RPTOR, RRAD, RRAGA, RRAGB, RRAGC, RRAGD, RRAS2, RRH, RSPO1, RSPO2, RSPO3, RSPO4, RTKN, RTN4,
RTN4R, RUNX1, RUNX3, RUVBL1, RXFP1, RXFP2, RXFP3, RXFP4, RXRA, RXRB, RXRG, RYK, S100A8, S100A9, S100B, S1PR1, S1PR2, S1PR3, S1PR4, S1PR5, SAA1, SACK1A, SACK1B, SACK1D, SALL4,
SAMM50, SAV1, SCAI, SCD, SCFD1, SCMH1, SCRIB, SCT, SCTR, SCUBE2, SDR16C5, SEC13, SEH1L, SEL1L, SEM1, SEMA4F, SENP1, SEPTIN7, SERPINE1, SFN, SFPQ, SFRP1, SFRP2, SGK1, SGO1,
SGO2, SH2B1, SH2B2, SH2B3, SH2D2A, SH3BP1, SH3GL1, SH3GL2, SH3GL3, SH3KBP1, SH3PXD2A, SH3RF1, SHARPIN, SHB, SHC1, SHC2, SHC3, SHH, SHKBP1, SHMT2, SHOC2, SIN3A, SIRT6, SKA1, SKA2,
SKI, SKIL, SKP1, SLC1A5, SLC38A9, SLC4A7, SLITRK3, SLITRK5, SLK, SMAD1, SMAD2, SMAD3, SMAD4, SMAD5, SMAD6, SMAD7, SMAD9, SMARCA4, SMC1A, SMC3, SMO, SMPD2, SMPD3, SMURF1, SMURF2,
SNAI1, SNAI2, SNAP23, SNW1, SNX3, SOCS1, SOCS3, SOCS6, SORCS3, SOS1, SOS2, SOST, SOWAHC, SOX13, SOX17, SOX2, SOX3, SOX4, SOX6, SOX7, SOX9, SP1, SPARC, SPATA13, SPATA2,
SPC24, SPC25, SPDL1, SPEN, SPHK1, SPINT1, SPINT2, SPOP, SPOPL, SPP1, SPPL2A, SPPL2B, SPRED1, SPRED2, SPRED3, SPRY1, SPRY2, SPTA1, SPTAN1, SPTB, SPTBN1, SPTBN2, SPTBN4, SPTBN5, SQSTM1,
SRC, SREBF1, SRF, SRGAP1, SRGAP2, SRGAP3, SRMS, SRRM1, SRY, SST, SSTR1, SSTR2, SSTR3, SSTR4, SSTR5, ST3GAL3, ST3GAL4, ST3GAL6, STAG1, STAG2, STAM, STAM2, STAP2, STARD13, STARD8,
STAT1, STAT3, STAT5A, STAT5B, STAT6, STBD1, STEAP3, STIP1, STK10, STK11, STK3, STK38, STK4, STMN1, STMN2, STOM, STRADA, STRADB, STRAP, STRN, STUB1, STX5, SUCNR1, SUFU, SUZ12,
SWAP70, SYDE1, SYDE2, SYK, SYNGAP1, SYVN1, TAAR1, TAAR2, TAAR5, TAAR6, TAAR8, TAAR9, TAB1, TAB2, TAB3, TAC1, TAC3, TACC3, TACR1, TACR2, TACR3, TAGAP, TAOK1, TAOK3, TAS1R1,
TAS1R2, TAS1R3, TAS2R1, TAS2R10, TAS2R13, TAS2R14, TAS2R16, TAS2R19, TAS2R20, TAS2R3, TAS2R30, TAS2R31, TAS2R38, TAS2R39, TAS2R4, TAS2R40, TAS2R41, TAS2R42, TAS2R43, TAS2R45, TAS2R46, TAS2R5, TAS2R50, TAS2R60, TAS2R7,
TAS2R8, TAS2R9, TAX1BP1, TAX1BP3, TBK1, TBL1X, TBL1XR1, TBP, TBXA2R, TCF12, TCF3, TCF4, TCF7, TCF7L1, TCF7L2, TCIRG1, TEC, TEK, TERT, TEX2, TF, TFDP1, TFDP2, TFF1, TFF3,
TFRC, TGFA, TGFB1, TGFB2, TGFB3, TGFBR1, TGFBR2, TGFBR3, TGIF1, TGIF2, THBS1, THBS2, THBS3, THBS4, THEM4, TIA1, TIAL1, TIAM1, TIAM2, TIMP1, TIMP2, TJP1, TJP2, TLE1, TLE2,
TLE3, TLE4, TLE5, TLN1, TLR9, TMED2, TMED5, TMEM59, TMEM87A, TMOD3, TMPO, TNF, TNFAIP1, TNFAIP3, TNFRSF10A, TNFRSF10B, TNFRSF10D, TNFRSF1A, TNFSF10, TNK2, TNKS, TNKS2, TNRC6A, TNRC6B, TNRC6C,
TNS3, TNS4, TOR1AIP1, TP53, TPH1, TPM3, TPM4, TRA2B, TRADD, TRAF1, TRAF2, TRAF6, TRAK1, TRAK2, TRAT1, TRH, TRHR, TRIB1, TRIB3, TRIM27, TRIM33, TRIO, TRIP10, TRPC3, TRPC6,
TRPC7, TRRAP, TSC1, TSC2, TSHB, TSHR, TTC21B, TUBA1A, TUBA1B, TUBA1C, TUBA3C, TUBA3E, TUBA4A, TUBA4B, TUBA8, TUBAL3, TUBB1, TUBB2A, TUBB2B, TUBB3, TUBB4A, TUBB4B, TUBB6, TUBB8, TUBB8B,
TULP3, TWF1, TXNL1, TYK2, UACA, UBA52, UBB, UBC, UBE2D1, UBE2D2, UBE2D3, UBE2L3, UBE2M, UBXN11, UCHL5, UCN, UCN2, UCN3, UGT1A3, UHMK1, ULK1, ULK3, USF1, USF2, USP13,
USP17L2, USP2, USP21, USP25, USP34, USP4, USP7, USP8, USP9X, UTS2, UTS2B, UTS2R, VAMP3, VANGL1, VANGL2, VAPA, VAPB, VAV1, VAV2, VAV3, VCL, VCP, VEGFA, VEGFB, VEGFC,
VEGFD, VGF, VHL, VIM, VIP, VIPR1, VIPR2, VMA22, VPS26A, VPS29, VPS35, VRK2, VRK3, VWF, WAS, WASF1, WASF2, WASF3, WASL, WDR11, WDR19, WDR35, WDR6, WDR81, WDR83,
WDR91, WHAMM, WIF1, WIPF1, WIPF2, WIPF3, WLS, WNT1, WNT10A, WNT10B, WNT11, WNT16, WNT2, WNT2B, WNT3, WNT3A, WNT4, WNT5A, WNT5B, WNT6, WNT7A, WNT7B, WNT8A, WNT8B, WNT9A,
WNT9B, WWC1, WWOX, WWP1, WWP2, WWTR1, XCL1, XCL2, XCR1, XIAP, XK, XPO1, YAP1, YBX1, YES1, YKT6, YWHAB, YWHAE, YWHAG, YWHAH, YWHAQ, YWHAZ, YY1, ZAP70, ZDHHC21,
ZDHHC7, ZDHHC9, ZFYVE16, ZFYVE9, ZNF217, ZNF512B, ZNRF3, ZRANB1, ZW10, ZWILCH, ZWINT
